protein localization to chromatin
Sus scrofa, Gene Ontology annotations

Any process in which a protein is transported to, or maintained at, a part of a chromosome that is organized into chromatin.

Identifier: GO:0071168
Synonyms: protein localisation to chromatin
Parent terms: is a protein localization to chromosome
Child terms with annotated genes: protein localization to heterochromatin (1)
Aspect: biological process
Evidence codes: IEA electronic annotation

Genes annotated directly: involved in, IEA (21):
APLF, BRD2, BRD3, ESR1, FAM47E, HLTF, INTS6, INTS8, LEF1, LEMD2, MCM8, MCM9, MMS22L, PARP1, PLK1, RAD21, TNRC18, TONSL, UHRF1, WAPL, ZMYND8

Further genes annotated to more specific terms (1):
PPHLN1
